microfilament motor activity
Canis lupus familiaris, Gene Ontology annotations

A motor activity that generates movement along a microfilament, driven by ATP hydrolysis.

Identifier: GO:0000146
Synonyms: actin filament motor activity; actin-activated ATPase activity; actin-dependent ATPase activity; actin-filament motor activity
Parent terms: is a cytoskeletal motor activity; is a polypeptide conformation or assembly isomerase activity; is a ATP-dependent activity
Child terms with annotated genes: plus-end directed microfilament motor activity (2)
Aspect: molecular function
Evidence codes: IBA biological aspect of ancestor; IEA electronic annotation; ISS sequence or structural similarity

Genes annotated directly (4):
- MYH9 (myosin heavy chain 9): enables, IBA; IEA; ISS
- MYO9B (myosin IXB): enables, IEA; IBA
- MYO9A (myosin IXA): enables, IEA; IBA
- MYH14 (myosin heavy chain 14): contributes to, IEA | enables, IBA; IEA

Genes annotated directly: enables, IEA (4):
MYO5A, MYO19, MYH10, MYO1C

Genes annotated directly: enables, IBA; IEA (24):
MYO5B, MYH11, MYH13, MYO1D, MYH7B, MYH1, MYO5C, MYH4, MYO1B, MYO6, MYO1E, MYO1F, MYO3B, MYH8, MYO7A, MYO3A, MYH7, MYH15, MYO1G, MYH2, MYO1A, MYH16, MYO1H, MYH3

Further genes annotated to more specific terms (1):
- MYO10 (myosin X)
